Set: REACTOME_PARACETAMOL_ADME
Species: Mus musculus
Database: MSigDB 2026.2.Mm, Reactome pathways
Description: Paracetamol ADME
Exact source: R-MMU-9753281

Members (27):
Cyp2e1, Ggt1, Ugt1a9, Abcc2, Ggt7, Cndp2, Abcc4, Gstp1, Acy1, Ugt1a8, Nat2, Sult1e1, Abcc3, Ugt2b36, Abcc1, Ggt5, Sult2a2, Gstt1, Abcc5, Nat3, Ugt1a1, Ggt6, Ugt1a6a, Sult1a1, Nat1,
Ugt1a7c, Gstm6
